Organism: Homo sapiens
Source: SignatureDB (Staudt laboratory)

Genes (37):
- AGPAT5
- TWNK
- KICS2
- C19orf48P
- CCDC78
- DDX28
- DKC1
- NCR3LG1
- DUSP2
- ECE2
- EXOSC5
- FAM86B1
- FARSB
- FAM86C1P
- GEMIN5
- GPD1L
- HK2
- HS6ST2
- HSPA1A
- HSPA6
- KCNQ5
- LOC100288413
- MYBBP1A
- MYC
- NUCLEOLIN
- NOP56
- PLD6
- RPP40
- RRP9
- SLC19A1
- SLC6A15
- SLC6A8
- TAF4B
- TMEM97
- TRMT1
- UBIAD1
- UTP14A

Set: MYC OVEREXPRESSION 2X UP
